Relations of Homo sapiens MDGA1 in MSigDB transcription factor motif sets, through Pathway Commons

MDGA1 has its expression controlled by CRX; E2F1; E2F4; EBF2; FOXM1; FOXO1; FOXO4; LMO2; MSX1; MYOD1; RB1; SP1; SRY; TCF3; TFDP1.